Organism: Rattus norvegicus
Source: Rat Genome Database disease ontology annotations
Evidence codes: ISO sequence orthology

Genes annotated directly (1):
- Acta1 (actin, alpha 1, skeletal muscle): ISO from ClinVar PMID:24787270

Disease: Intranuclear Rod Myopathy
Identifier: DOID:9005803
Synonyms: Intranuclear Nemaline Rod Myopathy; Nemaline Myopathy with Exclusively Intranuclear Rods
Parent terms: is a nemaline myopathy
